Gene set: Cowpox virus CPXV016 protein (gene: CPXV016 CDS)
Species: Homo sapiens
Database: Enrichr library Virus-Host PPI P-HIPSTer 2020
Set type: human proteins that interact, or are predicted to interact, with a virus or viral protein
Resource: http://phipster.org/

Genes (367):
INVS, EHMT2, KANK1, GLS2, ASB8, RBPJ, CTTNBP2, PAK3, ANKRD13A, MYO16, CASP7, NFATC1, PLA2G6, ABTB3, AGAP11, ANKRD1, SOWAHB, PRKCI, NOTCH4, CASP10, MAP3K8, CASP2, MELK, LHX8, PPP1R12A,
POTEM, ABTB2, ANKZF1, PPP1R27, ANKRD55, TUBB6, ANKRD33, TRPA1, NFKBIA, ANKS3, NFKB1, ANKRD33B, ANKRD36C, ANKRD35, RAG1, ANKRD20A3P, ANKRD20A8P, TGFB1I1, TP53BP2, RFPL2, CLIP4, ANKMY1, DST, SOWAHD, CDK15,
CDKN2B, CASP5, NUDT12, CDK13, REL, AGAP7P, ANKRD40, SHANK1, TUBA4B, RASGRP4, TANC1, ANKLE1, CASP4, SLF1, ANKRD60, NRARP, PPP1R13L, MTPN, A8MQB9, ANKRD65, ERF, PRICKLE1, ANKRD39, FEM1A, HECTD1,
TRPV4, CCDC144BP, ANKRD23, PRICKLE2, ESPNL, KIDINS220, PIK3AP1, CDKN2C, ANKRD20A5P, DAPK1, LIMD1, ANKRD6, CDKN2D, ANKRD29, ANKRD20A4P, ANKRD12, AGAP6, TUBA8, AGAP5, CSRP3, TNKS, ANKLE2, Q5T2P9, ANKRD13C, TUBA1C,
ETS2, ANKRD61, ANKRD52, ASAP1, GRK1, ANKRD50, PRKCD, HACE1, KANK4, CDK11A, OSTF1, TRPV5, TUBA4A, ANK1, CLIP3, ASB5, TUBA1A, ASB1, SHANK3, ANKFN1, NFKBID, ASB3, GABBR1, ANKRD34B, ANKS1A,
ANKRD30A, ERBB4, ABTB1, STK25, ANK3, ANKRD2, RELB, POTEA, PRKY, RNF10, TNNI3K, ANKRD44, SOWAHA, ANKRD20A2P, RELA, PPP1R12C, TRPC4, ERBB3, ANKRD26P1, BARD1, ANKRD20A1, GIT2, NFATC2, ANKRD7, CASP3,
ASB11, NFKB2, ASB16, ABLIM2, NFKBIE, PRKACG, ANKRD42, TUBB2B, UACA, DYRK1A, ANKRD16, CAMTA2, SNCAIP, POTEJ, RAI14, TRPC5, MYO3B, ANKRD34A, CASP9, PRKCH, POTEC, MINK1, ANK2, TRPV6, CASP14,
PAK1, ANKRD66, POTEI, ASB18, CCDC144CP, ANKRD49, MAST1, MAPK6, ANKRD45, OTC, NOTCH3, ANKRD17, ASB2, GABPA, LRRK1, FHL1, CASKIN2, BCORL1, OSBPL1A, PLK2, TUBB8, ASB6, A8MYG8, NFKBIB, VAMP7,
USH1G, PPP1R16B, ESPN, TUBA3C, GLS, AGAP2, ELK4, CASP12, TRPC1, TRIP6, OBI1, ANKAR, PDLIM2, ILK, KRIT1, PNCK, ASB9, ANKRA2, HIPK4, CILK1, ASB4, ANKS6, PAK2, POTEE, DGKZ,
ANKRD36B, LIMS2, BANK1, ANKRD31, ACAP1, CAMTA1, ACBD6, MAPK3, CDK11B, NFATC3, RAB23, ERBB2, IBTK, TUBA1B, WTIP, ANKIB1, CDK2, ASB15, RIPK4, ANKRD27, LRRK2, ASB7, TRPC6, ASB10, CDKN2A,
ANKRD26, ASZ1, PRKG2, CASP1, PDLIM1, NOTCH1, ASPG, NFKBIL1, PSMD10, PRKCA, TUBB4B, CLPB, ANKRD54, ANKRD11, KANK2, BCOR, CASKIN1, PLK1, PLEC, AGAP1, MID1, TONSL, ANKRD37, TNIK, ANKDD1B,
TRPV1, ASB12, TRPV3, Q5SRD3, TUBB2A, POTEG, ASAP2, PRPF19, ANKRD30B, TEX14, LHX1, POTEB, ANKHD1, RNF113B, PRKCQ, ANKFY1, ANKS4B, PPP1R13B, POTEB2, SOWAHC, ANKEF1, POTEF, RBBP6, ASB13, ANKRD46,
ANKRD22, ZDHHC17, ANKRD36, AGAP3, PPP1R12B, FEM1B, ANKRD9, ANKMY2, ANKRD53, GABPB2, ISL1, ANKRD28, ANKRD62, ANKRD19P, KANK3, RNASEL, DGKI, TUBB4A, NOTCH2, TANC2, TRANK1, MPHOSPH8, ANKRD18B, FANK1, BCL3,
GPANK1, ASAP3, TUBB1, GABPB1, FEM1C, ANKRD63, A6NKZ8, RFXANK, ZDHHC13, ASB14, NLK, ANKRD18A, ANKDD1A, CDKL1, PPP1R16A, CASP8, AGAP4, EHMT1, GATA6, ANKK1, ARHGEF28, ACAP2, MIB1, POTEH, ANKRD30BL,
TRPV2, CDK6, MIB2, ACAP3, ANKS1B, ANKRD10, TUBA3E, POTED, NFKBIZ, LMCD1, TNKS2, CCDC144A, ANKRD24, ANKRD34C, STK24, ANKRD13B, DZANK1
